Organism: Canis lupus familiaris
Source: Gene Ontology annotations
Aspect: biological process
Evidence codes: IEA electronic annotation

Genes annotated directly (1):
- DRD3 (dopamine receptor D3): involved in, IEA

Further genes annotated to more specific terms (2):
SLC1A1 TGM2

GO term: response to cocaine
Any process that results in a change in state or activity of a cell or an organism (in terms of movement, secretion, enzyme production, gene expression, etc.) as a result of a cocaine stimulus. Cocaine is a crystalline alkaloid obtained from the leaves of the coca plant.
Identifier: GO:0042220
Parent terms: is a response to alkaloid; is a response to oxygen-containing compound
Child terms with annotated genes: behavioral response to cocaine (1); cellular response to cocaine (2)
